RPH3AL (Homo sapiens): relations recorded in curated interaction databases

RPH3AL interacts with AIRIM (IntAct/BioGRID) [PMID 32296183]; ANKRD11 (IntAct/BioGRID) [PMID 32296183]; ATPAF2 (IntAct/BioGRID) [PMID 32296183]; HNRNPK (IntAct/BioGRID) [PMID 32296183]; HNRNPL (BioGRID) [PMID 28611215]; INS (BioGRID) [PMID 32457219]; KHDRBS3 (IntAct/BioGRID) [PMID 32296183]; KRT6C (IntAct/BioGRID) [PMID 30021884]; MID2 (IntAct/BioGRID) [PMID 25416956]; MYO15B (BioGRID) [PMID 32296183]; PNMA3 (IntAct/BioGRID) [PMID 32296183]; PRKAB2 (IntAct/BioGRID) [PMID 32296183]; PSMD14 (BioGRID) [PMID 30745168]; PSME3 (IntAct/BioGRID) [PMID 32296183]; RAB27A (BioGRID/HPRD) [PMID 12578829, 14593078, 33961781]; RAB27B (IntAct/BioGRID/HPRD) [PMID 12578829, 32296183]; RAB3A (HPRD) [PMID 12578829]; RAB3B (HPRD) [PMID 12578829]; RAB3C (HPRD) [PMID 15159548]; RAB3D (HPRD) [PMID 12578829]; RAB3GAP1 (BioGRID) [PMID 14593078]; RAB8A (HPRD) [PMID 12578829]; RIMS2 (HPRD) [PMID 10707984]; RSPH14 (IntAct/BioGRID) [PMID 32296183]; SAAL1 (BioGRID) [PMID 32296183].
RPH3AL interacts with SCNM1 (IntAct/BioGRID) [PMID 32296183]; TCEA3 (IntAct/BioGRID) [PMID 21988832]; UNC13B (BioGRID/HPRD) [PMID 14593078]; ZYX (HPRD) [PMID 9367993].